Organism: Homo sapiens
Source: ChEA3 tissue library, other lower GI
Content: genes co-expressed with the factor in samples of this tissue

Co-expressed genes (300):
LINC00431, LRRC37A15P, CCDC150P1, HEATR4, RP11-15B24.5, AC002429.5, HNRNPA3P7, PRIM2, BMS1P2, DCP1A, AC092835.2, NFATC3, RP11-23J9.7, RP11-574E24.3, PARGP1, UHRF2P1, ENPP7P8, RP11-55J15.2, RP11-119D9.4, RP11-43F13.1, EIF4ENIF1, TAS2R12P, NPM1P43, RNY4P13, PPP2R2D,
SMURF2P1, PDPK2P, BMS1P4, CTC-527H23.1, RP11-403I13.4, ZNF101P2, OR2A1, CD99P1, RP5-1059H15.1, RP11-495P10.10, RP11-576N17.3, ENPP7P4, LINC00674, RPL23AP18, CTC-250P20.2, OR8T1P, RP11-206L10.8, RP11-295P9.13, CCDC196, FDPSP7, OR52H2P, MRPS6P2, LDHAL6B, AC007283.4, SMIM31,
RP11-885B4.2, RP11-1305N21.3, RP11-368M16.7, METTL21EP, RP11-62H7.3, HMGN2P28, RP11-690I21.3, RP11-128B16.5, SPTLC1P1, RP11-50E11.2, RP11-141C7.2, RP11-100G15.12, OR5BK1P, RP11-98L12.2, AC130709.1, RP11-848G14.2, RP11-453E17.3, BP-2171C21.2, LMAN1L, CTD-2116N17.1, RBBP4P2, PARG, RP3-461F17.3, KDM4E, RP11-403I13.9,
DEFB109B, PCBP2P1, BMS1P1, DEFB109D, ULK4P1, PDZK1P1, RP11-84A14.6, COCH, ZBTB32, AC007228.8, ENPP7P3, SUGT1P1, RP11-236F9.2, RP11-303G3.6, RP11-433C9.3, RBBP4P1, FAM187B2P, PGBD4P3, NME2P1, SMIM2, HCG27, RPL23AP11, RP11-123K3.4, RPSAP41, ZP3RP,
AP1B1P1, RP11-550I24.3, PAGE5, INSL6, HCG22, GPR79P, RP5-875O13.6, ZNF705EP, UBE2L2, CTD-2547E10.6, GS1-600G8.4, DEFB109A, ST3GAL1P1, RP11-402G3.5, PFN1P3, CPSF1P1, RPL23AP1, RP13-210D15.9, RP11-15B24.3, NBPF5P, IFNWP19, CH17-478G19.2, RP11-144C15.1, PNOC, CEP164P1,
RP11-83J16.3, RP11-382B18.5, AKR1C8, PKD1L3, RP11-23J9.6, AC093724.2, RP11-586K12.13, VENTXP6, TRGV1, RP11-505K9.4, ATXN3L, RP11-440I14.4, STPG4, TRBV11-1, MOXD2P, PFN1P4, TRGV3, RBMY2TP, TRGV5, PPP1R2P1, HMGN2P20, SLC25A24P1, XX-FW81066F1.2, ANTXRLP1, ENPP7P2,
TMEM247, CEACAM20, AC096579.13, BMS1P7, IL36RN, AC025263.3, TRBV27, CCDC179, SNX18P26, OR8B1P, UOX, ZBTB45P1, RP11-69H7.2, CYP4F23P, RP11-141C7.5, API5P2, HMGN2P47, PTCHD3P1, GREP1, BMS1P21, ENPP7P7, SVIL2P, CTXN2, PRSS51, RP11-495P10.9,
RP11-157L3.6, RP11-481L19.3, FAM74A3, RP11-12A20.11, AC010642.2, LRRC77P, RP1-172N19.1, RP4-614O4.11, GS1-259H13.13, IMPA1P1, RP11-481L19.2, OR10Y1P, AC090958.5, SLC6A21P, NIPA2P1, AF011889.5, HSFY2, ANTXRL, BMS1, KRT89P, ESRRAP2, RP11-1223D19.2, SMIM35, HNRNPA1P62, RBMY2EP,
AP002884.2, CPLX3, GLUD1P6, TRGV2, RPL13P6, SIGLEC22P, H3C1, RP11-343C2.9, RP11-345F18.1, AP005242.1, SLC25A24P2, RP11-508N22.9, CDRT15, LILRP2, AC114737.3, HNRNPA1P7, RP11-741G21.1, BMS1P3, C5orf67, AC073464.7, OOSP1, PGAM2, RP11-474N8.9, TRGV4, RP3-370M22.8,
RP5-937E21.8, RP11-392E22.5, FAM238A, RP11-369J21.13, SERPINA15P, RP11-262H14.11, ALPP, RP11-454P7.3, RRN3P2, CSPG4P11, UBE2Q2P6, NBPF7P, ANKRD18CP, RP11-64D22.5, FADS2B, AGAP13P, NBPF4, LY6L, HMGN2P35, FAM25A, MED28P7, OR5BT1P, HMGN2P27, CYP4F25P, PARP4P3,
RP11-72I2.1, AC010547.9, OR52V1P, KRT18P7, PTMAP4, RP13-726E6.2, RPL23AP51, CTD-2134P3.2, RP11-536C10.20, AC068279.3, GOLGA8M, KCNJ10, AC144568.4, UBE2L4, RP11-77K12.5, IFITM4P, CHRNB2, SPDYE15, RPS21P4, FAM25BP, CTC-479C5.6, MYH1, UCHL3, NBPF6, SULT1A3,
SNX18P2, ACKR5, GAN, RP11-572F4.1, NLRP3P1, RP11-212P7.1, IDI2, CTD-2313N18.7, RP11-214K3.25, TRBV11-3, NBPF1, AC023908.1, AC005779.2, RP11-529I21.2, KIZ, PDXDC2P, NUPR2, IDSP1, CTC-295J13.3, AC027682.1, PFN1P6, RP11-1281K21.2, RP11-146B14.1, ZNF839P1, PFN1P9

Transcription factor: ZNF778 (zinc finger protein 778)
